Organism: Mus musculus (genes given as human orthologs)
Source: Harmonizome dataset MPO Gene-Phenotype Associations
Set type: phenotype
Association: gene-phenotype associations from phenotyping studies of knockout mice
Measurement: association by various assays depending on phenotype

Genes (25):
- ZEB1 (zinc finger E-box binding homeobox 1)
- ATP6V0A4 (ATPase H+ transporting V0 subunit a4)
- SIX1 (SIX homeobox 1)
- VANGL2 (VANGL planar cell polarity protein 2)
- HMX3 (H6 family homeobox 3)
- SHH (sonic hedgehog signaling molecule)
- EYA1 (EYA transcriptional coactivator and phosphatase 1)
- EFNB2 (ephrin B2)
- TBX1 (T-box transcription factor 1)
- FGFR2 (fibroblast growth factor receptor 2)
- POU3F4 (POU class 3 homeobox 4)
- LMO4 (LIM domain only 4)
- PAX2 (paired box 2)
- GBX2 (gastrulation brain homeobox 2)
- HMX2 (H6 family homeobox 2)
- SLC26A4 (solute carrier family 26 member 4)
- HOXA1 (homeobox A1)
- PAX3 (paired box 3)
- GATA3 (GATA binding protein 3)
- FOXI1 (forkhead box I1)
- NR4A3 (nuclear receptor subfamily 4 group A member 3)
- LMX1A (LIM homeobox transcription factor 1 alpha)
- DLX5 (distal-less homeobox 5)
- MAFB (MAF bZIP transcription factor B)
- FGF3 (fibroblast growth factor 3)

Gene list: abnormal endolymphatic duct morphology
any structural anomaly of the small membranous canal, connecting with both saccule and utricle of the membranous labyrinth, passing through the aqueduct of vestibule, and terminating in the endolymphatic sac (Mammalian Phenotype Ontology, MP_0006011)
Link: http://www.informatics.jax.org/searches/Phat.cgi?id=MP:0006011
